Organism: Pseudomonas aeruginosa PAO1
Source: Gene Ontology annotations
Aspect: biological process
Evidence codes: EXP inferred from experiment; IDA direct assay; IEA electronic annotation; IMP mutant phenotype; ISS sequence or structural similarity

Genes annotated directly (33):
- algC (phosphomannomutase): involved in, IMP PMID:22513190; IMP PMID:7515870
- gmd (GDP-mannose 4,6-dehydratase): involved in, IDA PMID:19459932
- hisF2 (imidazole glycerol phosphate synthase subunit HisF): involved in, EXP PMID:18621892
- hisH2 (imidazole glycerol phosphate synthase subunit HisH): involved in, EXP PMID:18621892
- PA0938 (hypothetical protein): involved in, EXP PMID:12534470
- PA4069 (hypothetical protein): involved in, IEA
- PA5455 (hypothetical protein): involved in, IDA PMID:23341552
- PA5456 (hypothetical protein): involved in, IDA PMID:23341552
- PA5457 (hypothetical protein): involved in, IDA PMID:23341552
- PA5458 (acyltransferase): involved in, IDA PMID:23341552
- PA5459 (hypothetical protein): involved in, IDA PMID:23341552
- rmd (oxidoreductase Rmd): involved in, IDA PMID:19459932
- rmlD (dTDP-4-dehydrorhamnose reductase): involved in, IEA
- waaL (O-antigen ligase WaaL): involved in, IMP PMID:15838026
- wapR (alpha-1,3-rhamnosyltransferase WapR): involved in, IMP PMID:18178733
- wbpA (UDP-N-acetyl-d-glucosamine 6-dehydrogenase): involved in, EXP PMID:18621892; IEA
- wbpB (UDP-N-acetyl-2-amino-2-deoxy-D-glucuronate oxidase): involved in, IDA PMID:19348502; EXP PMID:1982284; IEA
- wbpD (UDP-2-acetamido-3-amino-2,3-dideoxy-D-glucuronate N-acetyltransferase): involved in, EXP PMID:16102001; IDA PMID:16102001; IDA PMID:19348502; IEA
- wbpE (UDP-2-acetamido-2-deoxy-3-oxo-D-glucuronate aminotransferase): involved in, EXP PMID:18621892; IDA PMID:19348502; IEA
- wbpH (glycosyltransferase WbpH): involved in, ISS PMID:8939432
- wbpI (UDP-2,3-diacetamido-2,3-dideoxy-D-glucuronate 2-epimeras): involved in, IMP PMID:10930727; IEA
- wbpK (NAD-dependent epimerase/dehydratase): involved in, IDA PMID:10627048
- wbpL (glycosyltransferase WbpL): involved in, IDA PMID:9680202
- wbpM (nucleotide sugar epimerase/dehydratase WbpM): involved in, IMP PMID:10639466
- wbpW (phosphomannose isomerase/mannose-1-phosphate guanylyl transferase): involved in, IDA PMID:19659934
- wbpX (glycosyltransferase WbpX): involved in, IDA PMID:9680202
- wbpY (glycosyltransferase WbpY): involved in, IDA PMID:9680202
- wbpZ (glycosyltransferase WbpZ): involved in, IMP PMID:25845842; IDA PMID:9680202; IMP PMID:9680202
- wzm (LPS efflux transporter membrane protein): involved in, IMP PMID:9244257
- wzt (ABC transporter): involved in, IMP PMID:9244257
- wzx (O-antigen translocase): involved in, IDA PMID:9922263
- wzy (B-band O-antigen polymerase): involved in, IDA PMID:20824106; IEA
- wzz (O-antigen chain length regulator): involved in, IDA PMID:9045803

GO term: O antigen biosynthetic process
The chemical reactions and pathways resulting in the formation of the O side chain of a lipopolysaccharide, which determines the antigenic specificity of the organism. It is made up of about 50 repeating units of a branched tetrasaccharide.
Identifier: GO:0009243
Synonyms: O antigen anabolism; O antigen biosynthesis; O antigen formation; O antigen synthesis
Parent terms: is a polysaccharide biosynthetic process; part of lipopolysaccharide biosynthetic process
